Organism: Homo sapiens
Source: Human Protein Atlas

Genes (228):
KIF1A, DRC2, PCNT, CHD3, ENSG00000274175, CD2AP, DMBT1, TAF1D, FGFR1, ZNF443, CCDC14, ZNF408, SKA1, PXK, NHERF1, LRRN1, NUDT21, C1orf146, MATK, C16orf96, RAB15, SNTB2, CENPU, CSPP1, CAPN6,
SLC1A5, TACC3, KEAP1, RPP25, PELI1, GNAI3, MID1, CD226, C2CD5, KIRREL2, KCTD1, RAB11B, ENSG00000280571, KATNA1, CEP55, SLC35F1, FAM184A, CCDC13, MCF2L2, PTPN23, TP53TG3, SAXO6, TRPM1, WDR54, MAP3K13,
VSIG10, RRM1, CYTH4, LYST, CFAP52, PHLPP2, TP53TG3F, RABL6, ENSG00000268870, PDE11A, PLEKHA4, RIOK3, MPDZ, AGTPBP1, SLC35D3, NME9, KLHL6, NLRC3, MGAT4C, NEK6, TRAT1, CASP8, TRAPPC14, MAP4K3, WDR62,
ZNF365, DNAL1, TRIM15, KATNIP, GNAI1, RIMKLB, G6PD, WDR83, HOOK3, PIBF1, MIB1, IFT74, CEP72, UXT, LHCGR, ZBED6, LMTK2, PACSIN2, ENSG00000256514, PDIA6, AGBL5, SLC2A1, NR0B1, GKAP1, LCA5,
CALCR, TUBG2, MYOF, PRKCQ, CEP95, PELI2, TP53TG3B, ENSG00000272980, MDM2, TMEM63A, PRICKLE4, FNIP2, LRIF1, PCM1, CEP162, ZMYM1, PRKAR2A, DMRT2, OCRL, WDR13, CCNO, KLHL30, DNAH6, CEP20, PODXL,
SHD, TUB, ZNF701, DYSF, DDHD2, TP53TG3C, ASAP1, C5orf58, ZNF799, TTC21B, VLDLR, DCDC2, CCP110, CEP97, SSX2IP, LAS1L, RASSF7, NDRG2, TP53TG3D, CEP131, ZNF721, AK5, PPARA, CLTC, RNF167,
CCDC57, SPAG9, IFT57, RAB11FIP3, LAMP5, OAZ1, CEP43, NCAPD2, ANKAR, SNX21, ENSG00000285837, BRAF, CEP68, DCC, POLD4, HMX3, NAA40, IFT43, MICALL1, TP53TG3E, RAB11FIP5, ATP11B, ATAD5, RAB11A, PIK3R5,
KNSTRN, FRMD4B, PNPLA7, NEK1, INSR, CPA4, MAP3K11, RAB8A, LY9, BBOF1, FRMD8, GPR174, SH2B1, GAS6, KLC3, FLII, CCDC66, CNTRL, CAPRIN1, TGFB3, TLN1, BCO1, C20orf96, KCTD4, ENSG00000144785,
PTPN20, INPP1, HAUS6, CD86, PSMD2, RAB3IL1, MYO5A, KIF5B, CYB5B, LATS2, DNAJA4, MPP1, ENSG00000275869, RBM39, ACTMAP, KLHL12, TAP1, ARL9, PEAR1, KLHL4, CYLD, IL4R, LGR4, CEP57, IFT88,
SNAP91, PATJ, GPR162

Gene class: Centriolar satellite (subcellular location)
